SLC27A4 (Homo sapiens): relations recorded in curated interaction databases

SLC27A4 interacts with ADIPOR2 (BioGRID) [PMID 35993436]; AMHR2 (BioGRID) [PMID 33961781]; ANKRD55 (BioGRID) [PMID 31620119]; ARMC6 (BioGRID) [PMID 33961781]; ATG2A (IntAct) [PMID 31412244]; ATG4B (BioGRID) [PMID 26662804]; ATP2A1 (BioGRID) [PMID 34079125]; ATP2A3 (BioGRID) [PMID 33961781]; ATXN1 (HPRD) [PMID 16713569]; ATXN3 (BioGRID) [PMID 29111377]; BBLN (BioGRID) [PMID 35271311]; BECN1 (IntAct/BioGRID) [PMID 20562859]; BRD7 (BioGRID) [PMID 30940648]; C1orf210 (BioGRID) [PMID 33961781]; C3orf52 (BioGRID) [PMID 33961781]; CA9 (BioGRID) [PMID 28692057]; CCDC47 (BioGRID) [PMID 35271311]; CCNF (BioGRID) [PMID 36114006]; CD63 (BioGRID) [PMID 33961781]; CD79A (BioGRID) [PMID 33961781]; CDC34 (BioGRID) [PMID 29564676]; CDH1 (IntAct/BioGRID) [PMID 34591612]; CFTR (IntAct) [PMID 26618866, 36012204]; CHRNA1 (BioGRID) [PMID 33961781]; CIB3 (BioGRID) [PMID 33961781].
SLC27A4 interacts with CLPP (BioGRID) [PMID 32628020]; CLUAP1 (BioGRID) [PMID 29615496]; DUSP6 (BioGRID) [PMID 28675297]; DUSP7 (BioGRID) [PMID 28675297]; E2F3 (IntAct) [PMID 22157815]; EGLN3 (BioGRID) [PMID 26972000]; EIF2B5 (BioGRID) [PMID 33961781]; EPS8 (BioGRID) [PMID 21988832]; ESR2 (BioGRID) [PMID 29509190]; FAM20C (BioGRID) [PMID 32149426]; FSD2 (BioGRID) [PMID 33961781]; GNAI2 (BioGRID) [PMID 33961781]; GP9 (BioGRID) [PMID 33961781]; GPN3 (BioGRID) [PMID 33961781]; GPR182 (BioGRID) [PMID 33961781]; H4C1 (BioGRID) [PMID 30804502]; H4C11 (BioGRID) [PMID 30804502]; H4C12 (BioGRID) [PMID 30804502]; H4C13 (BioGRID) [PMID 30804502]; H4C14 (BioGRID) [PMID 30804502]; H4C15 (BioGRID) [PMID 30804502]; H4C16 (BioGRID) [PMID 30804502]; H4C2 (BioGRID) [PMID 30804502]; H4C3 (BioGRID) [PMID 30804502]; H4C4 (BioGRID) [PMID 30804502].
SLC27A4 interacts with H4C5 (BioGRID) [PMID 30804502]; H4C6 (BioGRID) [PMID 30804502]; H4C8 (BioGRID) [PMID 30804502]; H4C9 (BioGRID) [PMID 30804502]; HERC2 (BioGRID) [PMID 25476789]; HHIPL1 (BioGRID) [PMID 33961781]; HSD17B11 (BioGRID) [PMID 34079125]; HSD3B7 (BioGRID) [PMID 34079125]; HSPA8 (BioGRID) [PMID 32687490]; IMMP2L (IntAct/BioGRID) [PMID 31617661]; INS (BioGRID) [PMID 32457219]; INSRR (BioGRID) [PMID 33961781]; KIR2DL1 (BioGRID) [PMID 33961781]; LDLRAD1 (BioGRID) [PMID 33961781]; LMBR1L (BioGRID) [PMID 31073040]; LPAR2 (BioGRID) [PMID 33961781]; LRBA (BioGRID) [PMID 33961781]; MAPK6 (IntAct/BioGRID) [PMID 26972000, 29426014]; MTMR7 (BioGRID) [PMID 28675297]; MYC (BioGRID) [PMID 29467282, 36424410]; NIPAL4 (IntAct) [PMID 23290633]; NTRK1 (BioGRID) [PMID 25921289]; NUBP2 (BioGRID) [PMID 33961781]; NXF1 (BioGRID) [PMID 22658674]; OGFOD3 (BioGRID) [PMID 33961781].
SLC27A4 interacts with OTUB1 (IntAct/BioGRID) [PMID 26752685]; OTULIN (BioGRID) [PMID 33961781]; OTULINL (BioGRID) [PMID 31056421]; P2RY6 (IntAct/BioGRID) [PMID 30833792]; PANX1 (BioGRID) [PMID 34079125]; PARP1 (BioGRID) [PMID 35013556]; PBXIP1 (BioGRID) [PMID 33961781]; PCNA (IntAct/BioGRID) [PMID 26496610]; PEX19 (BioGRID) [PMID 26186194, 33961781]; PHB1 (BioGRID) [PMID 27025967]; PIGH (BioGRID) [PMID 33961781]; PLEKHA4 (BioGRID) [PMID 31091453]; PTPN1 (BioGRID) [PMID 27432908]; PTPN5 (BioGRID) [PMID 27432908, 28675297]; RAB7A (BioGRID) [PMID 34432599]; RDH13 (BioGRID) [PMID 33961781]; REEP5 (BioGRID) [PMID 34079125]; RIPK4 (IntAct/BioGRID) [PMID 26972000]; RNF4 (BioGRID) [PMID 29180619]; RPN1 (BioGRID) [PMID 34079125]; SEC61B (BioGRID) [PMID 34079125]; SLC15A3 (IntAct/BioGRID) [PMID 30833792]; SLC39A4 (BioGRID) [PMID 33961781]; SMUG1 (BioGRID) [PMID 33961781]; SOD1 (IntAct) [PMID 26496610].
SLC27A4 interacts with SPRED1 (IntAct) [PMID 32814053]; SPRTN (BioGRID) [PMID 33567341]; STAU1 (BioGRID) [PMID 30948266]; STK32C (IntAct/BioGRID) [PMID 32707033]; SYP (BioGRID) [PMID 33961781]; TENT5B (IntAct/BioGRID) [PMID 32296183]; TIPARP (BioGRID) [PMID 35439318]; TMBIM4 (IntAct/BioGRID) [PMID 17353931]; TMT1A (BioGRID) [PMID 34079125]; TRIM25 (BioGRID) [PMID 29117863]; TRIM67 (BioGRID) [PMID 36215168]; TSPAN15 (BioGRID) [PMID 33961781]; TUBB4A (BioGRID) [PMID 33961781]; UBXN4 (BioGRID) [PMID 26389662]; UNC93B1 (IntAct/BioGRID) [PMID 30833792]; VIRMA (BioGRID) [PMID 29507755]; WWOX (BioGRID) [PMID 30619736]; YARS1 (IntAct) [PMID 32814053]; ZDHHC12 (BioGRID) [PMID 33961781]; ZRANB1 (BioGRID) [PMID 35944360].